microRNA set: PLXNA4
Species: Homo sapiens
Database: miEAA, NPInter mature

microRNAs (7):
hsa-miR-15a-3p, hsa-miR-15b-3p, hsa-miR-16-1-3p, hsa-miR-195-3p, hsa-miR-424-3p, hsa-miR-497-3p, hsa-miR-6838-5p
